# hsa-miR-30e-5p

Organism: Homo sapiens
Source: Harmonizome dataset MiRTarBase microRNA Targets
Set type: microRNA
Association: target gene-microRNA associations from low-throughput or high-throughput microRNA targeting studies
Measurement: association by data aggregation

Genes (39):
ATP5PO, BTBD9, CANX, CCT6A, CZIB, EEF1A1, EHMT1, EXO1, GNAI2, GPBP1L1, HSP90AA1, LIMCH1, LYRM7, MIER1, MSANTD2, MTHFD2, MUC17, NOL12, PCNT, POLDIP3, POLRMT, PRKAA1, PSMA6, PSMB5, RELA,
RPIA, RPLP0, RPS7, RPS8, STAU1, TBC1D8B, TNKS2, TRAPPC9, UBE2I, VPS13B, WDR26, ZBTB21, ZNF207, ZYG11A

Link: http://mirtarbase.mbc.nctu.edu.tw/php/detail.php?mirtid=MIRT003339
